Kinase: ILK (integrin linked kinase)
Species: Homo sapiens
Database: PTMsigDB
Category: kinase substrate sites curated by PhosphoSitePlus

Substrates and sites (6):
- AKT1 (AKT serine/threonine kinase 1): S473
- PPP1R14A (protein phosphatase 1 regulatory inhibitor subunit 14A): T38
- PPP1R14B (protein phosphatase 1 regulatory inhibitor subunit 14B): T57
- PPP1R14C (protein phosphatase 1 regulatory inhibitor subunit 14C): T73
- MYL12B (myosin light chain 12B): S20; T19
- NACA (nascent polypeptide associated complex subunit alpha): S1906
